Organism: Mus musculus
Source: Gene Ontology annotations
Aspect: molecular function
Evidence codes: IDA direct assay

Shown not to apply (1):
- Azin2 (antizyme inhibitor 2): enables, IDA PMID:16916800

GO term: arginine decarboxylase activity
Catalysis of the reaction: L-arginine + H+ = agmatine + CO2.
Identifier: GO:0008792
Parent terms: is a carboxy-lyase activity
